positive regulation of macroautophagy
Homo sapiens, Harmonizome dataset GO Biological Process Annotations 2015

Any process, such as recognition of nutrient depletion, that activates or increases the rate of macroautophagy to bring cytosolic macromolecules to the vacuole/lysosome for degradation. (Gene Ontology, GO_0016239)

Link: http://amigo.geneontology.org/amigo/term/GO:0016239
Set type: biological process

Genes (16):
- ELAPOR1 (endosome-lysosome associated apoptosis and autophagy regulator 1)
- PINK1 (PTEN induced kinase 1)
- RALB (RAS like proto-oncogene B)
- WDFY3 (WD repeat and FYVE domain containing 3)
- SQSTM1 (sequestosome 1)
- SUPT5H (SPT5 homolog, DSIF elongation factor subunit)
- BECN1 (beclin 1)
- ATG7 (autophagy related 7)
- LARP1 (La ribonucleoprotein 1, translational regulator)
- WAC (WW domain containing adaptor with coiled-coil)
- ULK1 (unc-51 like autophagy activating kinase 1)
- SIRT1 (sirtuin 1)
- SCOC (short coiled-coil protein)
- RAB12 (RAB12, member RAS oncogene family)
- TRIM13 (tripartite motif containing 13)
- PAFAH1B2 (platelet activating factor acetylhydrolase 1b catalytic subunit 2)
